GO term: interleukin-8 binding
Species: Canis lupus familiaris
Database: Gene Ontology annotations
Description: Binding to interleukin-8.
Identifier: GO:0019959
Synonyms: IL-8 binding
Parent terms: is a C-X-C chemokine binding
Aspect: molecular function
Evidence codes: IEA electronic annotation

Genes annotated directly (2):
- A2M (alpha-2-macroglobulin): enables, IEA
- CXCR2 (C-X-C motif chemokine receptor 2): enables, IEA
